AMOXAPINE
Homo sapiens, DGIdb

Targets (13):
- VDR (vitamin D receptor): DTC
- THPO (thrombopoietin): DTC
- CYP2D6 (cytochrome P450 family 2 subfamily D member 6 (gene/pseudogene)): DTC, FDA, PharmGKB
- TP53 (tumor protein p53): DTC
- DRD5 (dopamine receptor D5): inhibitor; ChEMBL
- SLC6A4 (solute carrier family 6 member 4): inhibitor; ChEMBL, GuideToPharmacology, TEND, TdgClinicalTrial
- DRD3 (dopamine receptor D3): inhibitor; ChEMBL
- KCNH2 (potassium voltage-gated channel subfamily H member 2): DTC
- DRD1 (dopamine receptor D1): inhibitor; ChEMBL, DTC
- DRD4 (dopamine receptor D4): inhibitor; ChEMBL
- SLC6A2 (solute carrier family 6 member 2): inhibitor; ChEMBL, GuideToPharmacology, TEND, TTD, TdgClinicalTrial
- DRD2 (dopamine receptor D2): inhibitor; ChEMBL
- HTR6 (5-hydroxytryptamine receptor 6): inhibitor; GuideToPharmacology
